ZNF704 (zinc finger protein 704)
Homo sapiens, ChEA3 tissue library, lymphatic

Content: genes co-expressed with the factor in samples of this tissue

Co-expressed genes (300):
PARD3 DOCK1 ANKRD50 ATP9A NFIB MPDZ SPIN1 EXOC6B LRP6 NCKAP1 DSP SOCS6 SEC31A TMOD2 PTGFRN USP31 MAGI3 BTBD3 SMAD9 CNTNAP3P2 TBC1D8 CTNND1 ARHGEF12 ZYG11B MYH10
RNF152 RASAL2 PCDHB3 GPR137C YES1 MYO10 KIAA1549 EFNA5 KLHL23 PPEF2 NALCN RP11-560O20.1 RMND5A ABI2 BMPR2 MYO1D PIEZO2 TJP2 DLG1 ARHGAP21 ZFYVE9 ATL3 SH3BGRL2 SOX4 ZFHX4
ATF6 LRRC1 RPL12P24 NFIA RP11-342L8.2 PCDHB13 TENM3 RELL1 STARD8 ELOBP4 UBR3 JUP OR3D1P CDC42BPA RBFOX2 KIF1B RP11-8L18.3 PTK2 RPL35AP22 TFPI RP11-554D15.2 TSPYL5 COL12A1 NHSL1 GRIK1
FAM20B PPFIBP1 RNF217 RBM17P2 ADGRA3 EPHB4 GNS AFDN ITGAV ELAPOR2 CTDSPL RP11-9G10.1 CPLANE1 PCDHGA4 CDKN1C BPNT2 PBX1 TGFBRAP1 KCNIP1 AC090094.1 PTPRK ZZZ3 RP11-21M7.2 PKP4 UNC5B
TXNDC5 DOCK9 KIAA1671 CPD ARHGAP29 ADAM3B NBAS RP11-293K19.1 GAPDHP33 MAP2 LAMA4 FAM174B MMRN1 PKHD1L1 TLL1 ZNF697 EML1 ENAH NECTIN3 TRPC6 PLSCR4 CTNNB1 NRG3 PHACTR2 HOXD3
NDUFS1 GNAT3 RP11-47I22.4 FLNB PCDHGB5 PPP4R1 SNRPBP1 TENM4 RP11-43P8.2 VWF LAMC1 RP11-21G15.1 MOV10L1 PGAP4 FZD6 GSTM3P2 LIMS3 PDLIM5 TSPAN12 NHSL2 RP3-525L6.2 TMTC2 CACNA2D1 GPRC5B CSRNP3
KIDINS220 RP11-731D1.1 RP11-797J4.1 LRCH2 POU3F2 ZNF521 CNTNAP3 HECTD1 RAPGEF2 USP13 PTCHD4 NXN TIE1 SLC44A5 RUNX1T1 GNAQ KCTD12 STRN THSD7A RP11-745A24.1 CXADR RP11-95P9.1 RLIM ODAD2 VANGL1
HSD3BP3 THBS1 KLHL24 ESRP1 SPHK1 FBXO21 MID1 RP11-731D1.3 GTF2A1 CYP51A1P3 PCDHB14 KDM1A SNRPGP12 RP11-861L17.2 ACVRL1 RBMS2 KIF26A FKBP9 MEGF6 TSNAX-DISC1 F11R DYRK3 RP4-630J13.1 PTPN14 RP11-60E8.4
TBC1D16 CYP2AC1P RP11-57B24.2 BACE2 TJP1 CRISP2 GCNT2 ADAMTS12 PREX2 CELSR2 COL4A1 RP11-403D15.1 PHKA1 PSG9 ALDH1A1 DGKH FER FAM114A1 P4HA3 GPD2 KBTBD11 FNDC3B FZD4 PROX1 CYFIP1
GALNT18 UACA AL137164.1 SPTBN1 KLHL4 BOLA2P3 JCAD TAL1 SAMD13 FAT4 ST6GALNAC5 SEMA3A DDI1 RP11-8L18.2 NOX4 SMAD6 PSG1 FLT4 TMCC1 STON2 RABGAP1 FZD9 OR13G1 GJA1 PCDHB10
PGM2L1 HDLBP CEACAMP6 LMBR1 SHE UNGP3 ZNF423 AGPS DNAJC6 FLRT2 TEK TDRD5 FANCC RELN CTB-159G17.4 VSIG10 KHDRBS3 NUP155 TCF4 ZNF658 RP11-365D23.4 UBE2CP3 CLTC JAG1 PRTFDC1
AC013286.1 CNTNAP3B CAMSAP2 FHIP1A LIMS4 FMNL2 IL6ST NUTF2P3 HSD3BP5 MAGT1 TMTC3 SRRM3 RP1-106C24.1 RP11-419L20.2 AMOTL1 CAND1 LONRF2 UGGT2 QSER1 GCOM1 AC006499.7 RPL39P26 DST CAMSAP1 DESI2
